ZNF595 (zinc finger protein 595)
Homo sapiens, ChEA3, ARCHS4 co-expression library

Content: the 300 genes whose expression follows the factor's most closely across public RNA-seq samples

Co-expressed genes (300):
CTCFL, ABCB10P4, PRAME, CPED1, RHOXF2, SSX1, GAGE1, OR51B4, FAM178B, SAGE1, NUP214, VWDE, OR51B5, GTSF1, ADAMTS14, ACSM3, CDC45, ALDH1A2, MEIOB, RPL23AP47, TPTEP1, FAR2P4, KCNH2, VENTXP3, XKR3,
SSX3, RHAG, SSX2, CSAG1, DSCR8, GATA1, MYH9, GAGE2E, ATXN7L3, GNAI2, NMU, WDR1, LAMP1, ARFIP1, SIGLEC26P, NAA11, MAGEA12, ANXA6, PNPLA6, GAGE2A, FLII, HBZ, HIC2, CHMP4B, GTPBP10,
SKA1, ZNF92, UBBP4, UBAC1, HOXB9, HBE1, CT55, MINK1, PI4KAP2, UFD1, ISY1-RAB43, SBF1, DNAJC5, MAGEB1, H2AB2, NFE2L1, PKLR, KLF13, APH1A, PPP1R9B, CRKL, PLXNB2, CHPF2, MAGEA3, USP24P1,
CIC, RHOXF2B, MSH5, MAGEA6, ZBTB8B, SLC25A21, CDC42BPB, ABCB10P3, ZNF713, RBM28, GNB1, NUCB1, TFE3, FADS1, IGHVII-44-2, TCF23, TMEM209, SDF4, MGAT4B, UBE2L3, GPLD1, RAPGEF1, ZNF850, ZNF273, ZYG11A,
ZNF891, AP4S1, SUN2, PPP1R12C, CA5A, LRP10, FOXL2NB, FAM114A2, ARHGDIA, OGFR, INF2, PCDHB1, ZNF320, CENPB, CHAF1B, MOGS, ZNF431, ARF3, NPFFR1, PKM, TMEM259, ATAD5, HCAR1, OLA1P3, LASP1,
DNAJB2, NELFB, APP, RAB5C, MPRIP, ACTN1, UPF1, P2RX5-TAX1BP3, RPS6KA4, RRBP1, RPL23AP87, SEPTIN9, SEC61A1, GRINA, DAB2IP, BTBD2, ZNF280B, TLN1, SBNO2, SLC16A3, ABR, ZNF100, ATP1A4, LMF2, MAGEC1,
OR7D2, SIRPA, AFG2A, NIBAN2, GART, TPM4, ZNF793, TRIM8, TAOK2, MAGEC2, TRIM73, ZNF665, ZBTB8A, NOP9, ARHGEF18, FLNA, GAGE12F, GAGE12G, CSNK1G2, ZNF506, POLN, MAP7D1, LHFPL5, PIP5K1C, PPP6R1,
TBC1D9B, ZNF99, STAT6, LYRM7, AKT1, SSX2B, NACC1, MAGEA2, ZC3H8, ESRRB, SPATA6L, PRKACA, CAPNS1, ARAP1, PPP5D1P, RBM22P2, MYO1C, CT45A10, GNB2, SKI, ZMIZ2, SORBS3, SH3BP5L, CTDNEP1, YDJC,
FAM221A, RAB35, GABRE, CFAP92, RXRA, MYO9B, TGFBR2, NOTCH2, PDCD6IPP2, SZRD1, GTF2H2, SLC38A10, PLEKHM2, ZNF674, HLA-A, KIF1C, SPTAN1, ZNF556, ZNF788P, GEMIN6, NOMO2, GRK2, ARHGEF11, ECE1, USP5,
GRN, CHML, ANAPC2, CMBL, TIMP2, P4HB, KIR3DX1, PTPA, PGAP6, DAND5, CCDC150, PAGE5, ORC1, SNRNP70, TMEM184B, CAPZB, PHC2, PCDHGA6, OR4F8P, TNIP1, MTFMT, CLSTN1, ADAMTSL4, ZYX, TSLIG3C,
DBNL, F2RL3, AUNIP, ASB18, ZNF774, NUGGC, CCNB3P1, ZBTB4, MPV17L, CDC50A, CD81, INPPL1, MAN2B1, TNFRSF1A, SEPTIN14, RDH13, RHD, ERGIC1, TMEM266, SUZ12P1, ADD1, TLE5, PCDHA9, GAA, U2AF2,
PTGR2, TMEM68, HDLBP, CATSPERG, SPC25, RAD51C, MOGAT3, ZNF716, TMEM116, WDR82, DCTN1, PDE11A, AFMID, UBE2Z, KHNYN, SCAF1, SYCP2L, TGOLN2, APLP2, ZNF554, TPD52L2, PPIL2, SLC35D4, SOD1P3, STPG1
